Transcription factor: ZNF280B (zinc finger protein 280B)
Species: Homo sapiens
Database: ChEA3 tissue library, innate immunity
Content: genes co-expressed with the factor in samples of this tissue

Co-expressed genes (300):
FAM107A DCD RIC8B SAG RP11-229P13.2 PGM5P2 MAB21L3 GJD2 SIX3 CRPPA RPS6KA5 CPEB1 CHST12 AC073065.3 GOLGA6L2 NMD3 CIBAR1P2 RP11-93O17.2 AC006509.7 GEMIN6 RP11-350O14.18 PLAG1 PLA2R1 SCYL3 EXPH5
SRGAP1 OR9Q1 ETFBKMT HNRNPA1P54 CTD-2062F14.2 NAALADL2 SPATA17 HLA-V SPP2 RP11-324H7.1 COL8A1 CMB9-22P13.1 SPINK9 KCNJ6 RP11-578F21.4 PPIAL4G RP5-994D16.11 SCRG1 CHST6 SLC13A5 DPP6 RBM22P2 ZC3H8 AC004386.4 NEUROD1
CEP41 CDH19 ARID5B EYA1 BTBD9 ZBTB8B ZBTB25 ARHGEF26 ANKS1B TMTC3 PRRT2 RP11-484L7.1 RP11-24B13.2 SLC24A2 PCDHB1 RP11-38O23.4 EEF1A1P31 PDE10A WDR43 RPS3AP46 HOXB13 CDIN1 PGBD4 CLDN11 METTL21A
REXO1L1P MROH7 OSBPL6 TMEM144 DEPDC4 MYLK3 SLC4A5 RNF152 RP5-928E24.4 PCDHA5 ANXA8L1 H4C15 MRPS23 HEPACAM SCN2B ZNF462 CA5A PLD5 ZNF546 SLC35G5 SHISA2 MECOM RP11-354K4.1 GCNT3 RP11-814E24.1
ZNF26 GDPGP1 GOLGA6L22 ASB3 GSTO2 ERBB3 CDC27P1 UBXN6 AC008914.1 MCF2L2 GSDMB AC008565.1 RAD54L2 AC156455.2 RP11-358L22.2 NAP1L6P CYP3A5 MS4A2 FGF8 MARVELD3 ANK3 ZNF397 SHOX TBC1D8B LETM1
ZNF835 ATAD3C CNDP1 RIMS2 RP11-451G4.2 Z97634.3 LIPH ZNF527 SLC35A3 SRRM4 MGA ZNF688 MINAR2 DIP2C-AS1 SYT14 SLC3A1 NEK5 MC2R SKINT1L RP11-628J14.1 KB-1980E6.2 KSR2 SHH RP1-321E8.5 POTEC
PRKAR2A ZBTB8A ZNHIT1 INPP5F NAV3 CCBE1 RNF215 GUSBP3 TTLL5 GABBR2 FANCD2 NPFFR1 SENP5 TRIML2 MARCKSL1P2 RIT1 FRK KLK2 TTC19 FBXL18 SLC4A1 IRAK1BP1 PDZD8 FAM221A GPLD1
KAT7 KDELR1 ZNF829 MGAT4C TOGARAM2 CCNI2 SLC9A4 TCF21 ZNF268 METTL8 PTPN14 AC008132.13 KCNH5 TMPRSS4 GRAMD4P3 CFAP74 IGSF9 ALG14 RP11-111M22.2 ADAMTSL3 BMPR1B PRSS27 PPM1K POTEM AFG2A
NHSL1 VWDE RP11-629F19.1 RHD SULT1B1 CNKSR3 BPHL RP11-503N18.5 RP11-290O12.1 ZNF70 FBXL17 RP11-307A17.2 CFAP92 TRIM72 CLDN4 U2AF1L4 WFDC1 COL28A1 FLRT2 MYO15A SLC30A7 COG8 KRT26 MIX23 KLRD1
ZNF442 LMOD3 NRN1 MIA2 WDR31 ZNF66 ZNF891 SMAD2 MOGAT3 LIX1 TRIM73 COMP ADAM32 GALNT9 EFCAB11 KLHL30 HAS2 AC074141.3 H2BC26 SPIRE2 ZNF285 PIGR POU2AF1 RASEF CTD-2521M24.4
SLC60A2P1 FOLH1 PIWIL3 HERC4 RP11-113I24.1 MARVELD2 AC109486.1 GOLGA6L6 RNFT2 TMEM212 CACNA1A MANSC1 CATSPERD TMEM220 UBE2D4 CCDC122 ZNF426 CNOT7 NHERF2 AL023875.1 C2CD3 KCNE4 RILPL1 PKP2 PDZD7
RP11-344L13.1 SLX4IP RP11-325O24.5 GYG2P1 USP8 CYP2C9 PIPSL FAM228B AC009060.1 ZIK1P1 RPSAP48 PLPP2 GAGE2A MMS22L HERC2P8 LRRC74BNL ABCC9 DNAL1 RP11-439M15.1 CFAP54 MTHFD2P1 FBXO15 HERC2P5 KLB VSIG10
